Organism: Homo sapiens
Source: ChEA3, Enrichr query co-occurrence library
Content: the 300 genes that most often appear with the factor in gene lists submitted for enrichment analysis

Co-occurring genes (294):
ALX4, LHX2, TINAGL1, TBX15, MSX1, PTP4A3, PITX2, AURKB, PITX1, CACNA1A, FOXC1, DLX1, FOXC2, GBX2, MAFB, OSER1, DLX2, GATA4, IGF2, DLX5, LMX1B, ZIC1, VSIG2, LPAR1, BHLHE40,
ALDH1A2, ALX1, HIC1, GFI1, MSX2, TBX1, NR2F2, EMX2, HLX, TWIST1, FOXF2, LHX9, BARX1, TWIST2, PAX6, CXCL10, ATF3, SLC6A2, TBX2, EN1, HOXD9, MRTFA, DLX3, NPPC, LOXL2,
GATA2, EGR1, LEF1, FOXD1, SHOX2, FOXD2, COL1A1, NR4A2, COL2A1, ONECUT2, ESRRG, TAL1, FOXA1, EFNA2, FOS, PLPPR3, MECOM, TBX4, SOX9, DLK1, CHD6, NR5A1, SOX11, MEIS2, RSPO1,
CPA4, GATA3, SIM2, BMP7, LHX6, HOXD10, LHX8, NFIX, IGFBP5, SCARF2, PRDM16, COL8A2, PXDN, CDX2, EBF1, NR2F1, HOXC4, TFAP2A, SOX18, HOXC10, SIX2, FOXF1, IGFBP2, WNT6, NCOA3,
EOMES, PAX3, HOXC8, WNT4, DMRTA2, UNCX, ADM, EGR3, CYP1B1, LMX1A, KIF26B, PRRX2, HOXD8, HOXB3, FOXG1, ABCD1, DLEC1, IRX1, CASZ1, CYP26B1, FOXB1, PRDM1, HOXC13, GATA6, PRRX1,
BCL11B, PAX7, TAC1, CRABP1, TFAP2C, POU3F1, ANK1, MEIS1, PAX9, NGFR, RUNX3, HOXA5, HAND2, OTX1, OSR2, EGR2, SIX1, EBF2, INSM1, LGALS12, JUN, MNX1, FLI1, SIX3, MMP9,
ACTA1, C1QTNF1, WT1, SOX7, PAX1, NFATC4, S100G, CEBPA, FBF1, TBX3, WNT5A, PCDH8, FOXD3, HOXA2, ASCL2, RORA, LHX1, NFATC1, COLEC11, LOXL1, ZIC2, NFIA, ZFHX3, TBX18, HNF1B,
SOX17, CRLF1, NR2E1, CELSR1, HOXC6, VAX1, HOXD11, GATA5, POU3F2, LHFPL3, DLX6, SOX6, FOSB, ZIC4, ASCL1, ADRA2A, HOXD13, PAX5, MMP25, PAX8, MELTF, CUX2, HOOK2, IGFBP3, HOXB6,
SP8, TFAP2B, TBR1, HOXA10, WNT11, THBS1, ZBTB16, ONECUT1, GSC, POU4F1, FRZB, SOX2, PDGFRA, PDHX, ALDH1A3, POU3F3, NRN1, HHAT, PHOX2A, SIM1, HAND1, IRF4, GDNF, SOAT2, HOXA3,
CDH11, FOXQ1, EMX1, RARG, LHX5, MSC, ADH7, IRX5, NR5A2, PAX2, SOX1, BCL6, BDNF, HES5, EBF3, LGR5, HOXB9, LOX, CDX1, FZD9, VAX2, CDKN1C, HOXC9, GADD45B, FGFR3,
EVX1, HOXB7, OTX2, RUNX1, CCN2, CRABP2, ID3, SLIT1, NPRL3, WNT3A, GJB2, MAFF, SMOC2, CYP26A1, DDR2, EFNA1, COL9A2, MEGF6, BMP4, PRPH, RUNX2, TBXT, TLX1, CDH4, DLX4,
PRDM6, NOTUM, PBX1, HOXD1, HOOK1, EN2, HOPX, HEY2, TGFBI, IRX2, ISL1, EBF4, FOXA2, CCN1, HOXA13, BMP6, HOXC5, PRKRA, SALL3

Transcription factor: ALX3 (ALX homeobox 3)
